# negative regulation of cellular response to transforming growth factor beta stimulus

Organism: Canis lupus familiaris
Source: Gene Ontology annotations
Aspect: biological process
Evidence codes: IEA electronic annotation

Any process that stops, prevents or reduces the frequency, rate or extent of cellular response to transforming growth factor beta stimulus.

Genes annotated directly (1):
- DLX1 (distal-less homeobox 1): involved in, IEA

Identifier: GO:1903845
Synonyms: down regulation of cellular response to TGF-beta stimulus; down regulation of cellular response to TGFbeta stimulus; down regulation of cellular response to transforming growth factor beta stimulus; down-regulation of cellular response to TGF-beta stimulus; down-regulation of cellular response to TGFbeta stimulus; down-regulation of cellular response to transforming growth factor beta stimulus
Parent terms: is a negative regulation of cellular response to growth factor stimulus; is a regulation of cellular response to transforming growth factor beta stimulus
Regulates: negatively regulates cellular response to transforming growth factor beta stimulus
